Set: arteriosclerotic cardiovascular disease
Species: Homo sapiens
Database: Harmonizome dataset DISEASES Text-mining Gene-Disease Association Evidence Scores
Set type: disease
Association: gene-disease associations from automated text-mining of biomedical literature
Measurement: association by text-mining

Genes (1049):
APOE, APOB, CRP, LDLR, LPA, VCAM1, APOA1, SCARB1, ABCA1, ICAM1, CETP, CCL2, COG2, PON1, NOS3, INS, OLR1, SELE, SCARB2, CD36, LPL, IL6, ACE, ABCG1, TNF,
PPARG, PPARA, LCAT, VWF, SELP, PLG, SERPINE1, DECR1, ALB, MMP9, F3, APOA2, LEP, CD40LG, TLR4, PLA2G7, SOD2, HSPD1, PLTP, RETN, APOC3, HMGCR, EDN1, PLAT, IL1B,
PLA2G1B, THBD, MPO, AKT1, FABP4, LIPG, MMP2, CD40, CCR2, GPX1, CAT, KNG1, CD68, AGER, ATP1A1, CYP7A1, GPX4, PCSK9, GPX5, ABCG5, JUN, PON2, HMOX1, CYBA, PDGFB,
TGFB1, TLR2, SERPINC1, NR1H3, MTHFR, F7, SPP1, CXCL8, MTTP, TNFRSF11B, CX3CR1, PON3, ITGA2B, SOAT1, MMP1, NAMPT, PTGS2, UTS2, CST3, BGN, ABCG8, ALOX5, NOX1, FN1, AHSG,
IGF1, NOX4, ESAM, NFKBIA, APOH, SREBF2, MBTPS1, SREBF1, IL10, GJA4, CEL, CD4, CADM1, MAPK3, AGTR1, PLA2G10, MMP3, PF4, IL18, CTSS, KLF2, CAV1, TFPI, RAC3, RAC1,
FGF2, PPBP, LOX, HCAR2, SIRT1, PLA2G2A, CCR5, CMA1, AGT, APOM, NR1H4, TIMP1, ITGAM, NPC1L1, MYOCD, LIPC, EGR1, SAA1, CXCL16, EDNRA, PCDH8, F2, PGF, CX3CL1, F2R,
ESR1, SCD, AAAS, CYP27A1, ANXA5, F8, MAPK8, VCAN, REN, FDFT1, ELANE, PLGLB1, GOT2, HP, VEGFA, CASP3, HPR, FTH1, FTL, TAGLN, SELPLG, MGAM, HBEGF, MIF, SEBOX,
HBA2, CD79A, CSN1S1, PLAU, ALOX5AP, MGP, APOA5, GHRL, NPR1, SOD3, SRC, APOA4, FOS, CDH5, MMP12, SCARF1, NOS2, SERPIND1, HBA1, DUOX1, ALOX15, IL1A, PDGFA, PPARD, GUCY2C,
GGT1, SOAT2, ANGPTL3, HMGB1, PTGIR, DUOX2, CBS, PTH, SELL, TNNT2, HSPA4, SERPINA12, LIPE, FGF1, CCL5, MAPK14, CCL13, MYD88, PCNA, APOC1, SHBG, ADIPOR1, CXCL12, USF1, MMP14,
KDR, KL, DCN, CCN2, AOC3, BAX, NLRP3, TIMP2, TSPO, F5, EPHX2, LTB4R, CARD17P, FOXP3, NAT10, ANGPTL4, RARRES2, MAP9, ADIPOR2, STAT3, ECE1, CD163, PCLAF, TBXAS1, TP53,
PPIA, NOX5, MYDGF, SMUG1, FGF23, TF, VLDLR, PAPPA, SDC2, PROS1, ITGB3, TXN, CD34, ALPL, NCEH1, MSR1, PTGS1, ESR2, INSR, ALPG, ALPP, CCL3, AOC2, GSR, ITGA4,
RBP4, APOC2, CPN1, BGLAP, IL17A, PLIN2, S100A12, HABP2, TXNL4B, ARL6IP5, GLB1, TNFSF4, SRF, MAPK7, THBS1, NFE2L2, LCN2, PROM1, PDGFRB, CXCL10, CD44, NPY, JAK2, NPPC, IRS1,
ACE2, SULT2A1, GAS6, DPP4, CXCR2, TGM4, GJA1, S100A8, SGMS2, TNFRSF1A, LEPR, ACAT1, PTGDS, FLT1, UBAP1, UTS2R, IL1RN, DNAH8, PTAFR, CCND1, FASN, SCAP, BMP2, SERPINF2, KLF4,
LMNA, GOLPH3, SP1, CP, IL4, GSTA4, COG1, ITLN1, TIMP3, AHR, SORL1, S100A9, UCP2, HMGA2, DLGAP4, ADAMTS7, CDK2, TAC1, SMAD2, ALOX12, RELA, C5AR1, GSTA1, DDAH2, STAT1,
IRF1, C3, CDC42, CD86, MMP13, PTGIS, CTSK, CSF2, GOT1, GSTA3, MYH11, ATR, GSTA2, VCL, PLA2G2D, AKR1B1, CREB1, F11R, RAC2, ADM, APOBR, LDLRAP1, CALM1, APLNR, ITGA2,
ITGAL, WRN, HAS2, B3GALT4, SORT1, CDKN1A, CALM3, CALM2, PNPLA2, CCR1, MCAM, UCP1, CPT1A, ADAM15, NR3C2, PDE4D, PDE5A, PLIN1, IRAK1, LTA4H, GET4, CES1, CHD1L, CNR1, DNTT,
MMP7, ADAM17, GPIHBP1, CROT, MMP8, RUNX2, PDZK1, CYP8B1, PTGES, CTSB, PARP1, PPP1R12A, DDR1, CYP1A1, GPANK1, HMGA1, COX5A, GCH1, AMH, CH25H, HIF1A, POU2F3, APOF, CHIT1, GPBAR1,
SOCS3, KCNJ13, SMPD1, CPB2, LY96, SERPINB1, NR3C1, P2RY2, MTOR, PDGFD, MYLK, MIR145, BSG, NFAT5, LTA, CNR2, PXN, PROCR, CD1D, ACTG1, PRRC2A, LGALS3, CD83, TRIB3, PPIG,
ACTB, SCAI, NPPB, TRPC1, LBP, NR0B2, ALOX15B, S1PR2, SLC10A2, MERTK, BCL2L1, PSMC6, HADHB, FOXO1, SPARC, S1PR3, SAA2, SMTN, IL20RA, HAMP, GNB3, PSMA7, NR4A1, GPX3, HDC,
PDGFC, NR1I2, IGFBP3, OSBP, ADIPOQ, CXCR3, CASP9, WAPL, FPR2, DDIT3, COL14A1, MAZ, SERP1, NPPA, CXCL1, GGT2P, CCR7, SMAD3, PEMT, ABCG4, CDH13, HAS3, ANGPT1, RAPGEF2, CLU,
KCNN4, ITGB2, CTH, ADGRE1, GHSR, CXCR6, LIPA, REL, SAMD8, ARG1, SAR1A, TTPA, CTSG, EIF2AK3, FGB, CDKN2B, NINJ2, RAP2B, TNFSF10, APCS, IL33, KLF10, TGM2, RAB1B, CCL4,
FTO, BMP4, CD59, NPR3, OSM, XBP1, CALD1, CLPS, CD63, TCF7L2, MON2, DGAT1, PRKG1, GJA5, MYH15, PNLIP, ALDH8A1, USP48, ARF3, VEGFB, FURIN, ANGPT2, TBXA2R, HPSE, RFC2,
CDKN1B, GCG, ELP1, MAPK9, AXL, GLRX, TLR1, DDAH1, CASR, HPX, ELN, IRS2, ARHGEF12, CA6, FABP3, PIK3CG, INSIG1, GSTM1, FGF21, TLR3, MMP25, TNNI3, CDK4, ACP3, HAS1,
IDO1, TRAF6, FABP2, ROCK2, SGMS1, DDR2, NPC1, CD69, VDR, MAEA, CES3, SLC2A9, IL1R1, ROCK1, AEBP1, MIR21, CHI3L1, KLF5, GP6, NR1H2, COL18A1, STAB1, IL2, AGBL1, S1PR1,
IL20RB, INSIG2, TFPI2, MPST, GSTT4, MIR146A, GSTT1, CYBB, PLIN5, ID3, CNMD, CTSL, DLL1, PHACTR1, FASLG, CCL21, TNFRSF1B, TOR2A, ABCA2, ZHX2, TIE1, GDF15, MRC1, SELENOS, SYK,
ADAMTS3, IRF3, SMPD2, ACACA, GP1BA, CCL19, NR4A3, GAPDH, TNFSF11, PLIN3, PTPN11, PLCG1, MFGE8, SELENBP1, UBR5, ERN1, CYSLTR2, CD80, PLPP3, KAT5, ADAM10, MME, TRPC3, ANGPTL2, PLIN4,
MEF2A, CTSC, THBS4, APOL1, CASP8, CDKN2A, CCL23, ILK, G6PD, CXCL9, LRP1B, IGF1R, ANXA7, TNC, PPARGC1A, FGD1, CCL7, ADCY2, SQLE, CSK, CYP2J2, ROCK1P1, DNM1, LRP2, BRAP,
PCYOX1, FAT1, EDEM2, CCL11, MAP3K5, TNFRSF12A, IRAG1, HSF1, CDKN2A-AS1, SAMD1, CYP11B2, TGFBR1, PRDX6, CTSV, GSTO1, NOXA1, ETV3, KRTAP1-1, KRTAP1-3, INPPL1, TRPC5, HSP90AA1, BMP2K, MARS1, ENPP2,
PCSK7, EGFR, LRP6, LYVE1, WDR1, IKBKB, ATM, MYEF2, ELAVL1, ATIC, VASP, ATF4, ADAMTS4, KCNK1, OSBPL9, MEOX2, ACSL1, AS3MT, LRP8, CISH, MECOM, SEC61A2, KLHDC3, FEM1A, BEND7,
PLA2G4A, ADCY8, GUSB, TMEM170A, NEUROD4, TRPV1, SEC61B, SLC9A1, NR5A2, GZMB, TXNIP, ATF6, OSBPL8, LMF1, LYZ, PRDX5, NFE2, HDAC9, KIF6, MIR221, NTN1, MMD, HSPA1B, OPRK1, NGF,
BCL2, FBXL20, IL12B, TIPE2, ATOH1, SLC17A3, PRF1, SIRT2, SF1, NEK3, CA8, MEFV, MDH2, CRIP2, GLP1R, RXRA, STAT6, PATE1, CARTPT, CNN1, ATG13, AWAT1, HDAC3, HSD11B1, TGM5,
ADD1, LARGE1, KEAP1, FST, LPXN, MDH1, NOTCH1, CR1, CAMP, NOS1AP, CCL8, PIK3C2A, FABP6, RPS6KB1, CXCL2, MAP2K3, H3C13, H3C14, H3C15, MB, GPR135, HPGDS, ECE2, MPP2, KALRN,
RNGTT, VKORC1, CTSA, LSR, ADM2, TMEM18, ANG, F10, NFKBIB, TGFBR2, DGAT2, ESM1, TPM1, SDC4, F12, FDPS, TLR9, TXNL1, SP3, AHCY, RHOB, LDB2, F9, SP7, ZKSCAN1,
PTGDR, MAF, CD276, PRDX1, HDAC5, SPTLC2, HPSE2, ADAMTS1, TNFSF9, FRMD5, TNFSF12, PF4V1, PLA2G6, CYP2C9, PDE1C, KLF3, CRYZ, RYR3, ADRB2, OR10K1, LIAS, CEACAM8, ARAP3, PPA2, CEBPB,
C1orf105, UBE2Z, TLR6, CSRP2, GJC1, DUSP1, WNT5A, BANF2, PTK2B, NOX3, KCNAB2, ADRB3, NPS, MRS2, VARS1, PTPN12, UTS2B, SNF8, STAB2, TGS1, ZNF263, SLC43A3, CSN3, PCSK5, FADS2,
CDH2, OR10A4, GCLM, RAG2, GCHFR, BCHE, PTPRD, GPR180, LYN, FCGR2A, DNMT1, HSPA1A, G6PC1, IGFBP1, ABO, IL1R2, CHST13, ZC3H12C, KCTD20, TNFSF14, CCN1, ACADS, POMC, GPBP1, CTSD,
TAP1, IGHV3-30, MSX2, PDE1A, TNFRSF4, BEST3, CSF1R, TMEM258, VEGFC, TPST2, ZNF23, CAPN10, HNF1A, EDNRB, CYP27C1, SMPDL3A, ENPP1, TRIB1, AR, BRINP3, MYLIP, PIAS1, SPHK1, DNM2, TMBIM1,
CAP1, DLL4, HNRNPAB, LTF, GSTM2, PTPN1, MIR27B, CKLF, FBXO38, C5AR2, CHAC1, GLO1, GPER1, B2M, CCN4, SLC17A4, GCAT, MIR222, GPR37L1, HNF4A, RGS2, AGXT2, PRP4K, CAST, FABP5,
NFATC1, PALLD, NPC2, RTN3, AGTR2, ACOX1, ATF3, FBL, SLC6A7, CD14, TLK1, GCLC, CLP1, MMP10, IL19, FGFR1, GPR132, IL22RA1, BHLHE22, SPINK5, ZNF202, MAP1LC3B2, RNF149, CPTP, LYPLA2,
CHKA, CD55, ACSM2B, CD209, AAMP, FGF19, APOBEC1, OGT, PRKD1, NOTCH4, CMTM7, TIMP4, CTRL, AIF1, IL6ST, FGFR4, IL31RA, PIGC, MIR217, CABIN1, NT5E, TPST1, RPS3A, ZFP36, P2RY13,
HLA-C, ABCC6, GPR171, CREG1, MAP4K5, PDE9A, IRF6, TCTN1, APOL6, SIRT6, MED8, LGALS4, ATG5, PAK1, SNTB2, IL2RA, TNKS, ARHGAP31, CYP4A11, IRX2-DT, HES2, ZNF197, GIP, TBK1, AFG2A,
GRK5, MAN2C1, ANOS1, A2M, CMKLR1, MBD1, DCX, CFAP74, ATG12, GIPR, APOBEC3G, NPEPPS, BAK1, ARRB2, IFT122, WIPF2, ARRB1, APP, COL3A1, COMT, RGS6, PPARGC1B, LTC4S, CTF1
